# disorganized sperm mitochondrial sheath

Organism: Mus musculus
Source: Mouse Genome Informatics, Mammalian Phenotype annotations of single-gene genotypes

derangement of the normal tightly packed helical pattern of the sperm mitochondrial sheath

Genes whose perturbation gives this phenotype (10):
- Armc12 (armadillo repeat containing 12): Armc12<em1Osb>/Armc12<em1Osb> PMID:33536340
- Ccdc159 (coiled-coil domain containing 159): Ccdc159<em1Yingz>/Ccdc159<em1Yingz> PMID:38236177
- Dnah10 (dynein, axonemal, heavy chain 10): Dnah10<em1Yxc>/Dnah10<em1Yxc> PMID:34237282; Dnah10<em2Yxc>/Dnah10<em2Yxc> PMID:34237282
- Dnah8 (dynein, axonemal, heavy chain 8): Dnah8<em1Osb>/Dnah8<em1Osb> PMID:32619401
- Fbxo24 (F-box protein 24): Fbxo24<em1Syu>/Fbxo24<em1Syu> PMID:38470475
- Nectin2 (nectin cell adhesion molecule 2): Nectin2<tm1Vrr>/Nectin2<tm1Vrr> PMID:10733589
- Pla2g3 (phospholipase A2, group III): Pla2g3<tm1Murm>/Pla2g3<tm1Murm> PMID:20424323
- Pmfbp1 (polyamine modulated factor 1 binding protein 1): Pmfbp1<em#Jfw>/Pmfbp1<em#Jfw> PMID:30298696
- Ppp1cc (protein phosphatase 1 catalytic subunit gamma): Ppp1cc<tm1Var>/Ppp1cc<tm1Var> PMID:17301292
- Spem2 (SPEM family member 2): Spem2<em1Smoc>/Spem2<em1Smoc> PMID:38421455

Identifier: MP:0014468
Synonyms: disorganised sperm mitochondrial sheath
Parent terms: is a abnormal sperm mitochondrial sheath morphology
